# SCRT1

Organism: Homo sapiens
Source: miEAA, miRTarBase mature

microRNAs (17):
hsa-miR-5196-3p, hsa-miR-6759-5p, hsa-miR-4472, hsa-miR-362-5p, hsa-miR-491-5p, hsa-miR-4296, hsa-miR-4265, hsa-miR-6769a-5p, hsa-miR-4447, hsa-miR-4322, hsa-miR-6786-5p, hsa-miR-4793-5p, hsa-miR-6796-5p, hsa-miR-6742-5p, hsa-miR-6769b-5p, hsa-miR-500b-5p, hsa-miR-3151-5p
